SB-269970
Homo sapiens, Probes & Drugs

Targets (21):
- HTR6 (5-hydroxytryptamine receptor 6): cellular pActivity 5.2
- HTR5A (5-hydroxytryptamine receptor 5A): biochemical pActivity 7.37; cellular pActivity 7.2
- HTR1A (5-hydroxytryptamine receptor 1A): cellular pActivity 5.04
- HTR7 (5-hydroxytryptamine receptor 7): antagonist; biochemical pActivity 8.9; cellular pActivity 8.92
- NPSR1 (neuropeptide S receptor 1): biochemical pActivity 4.9
- ADRA2B (adrenoceptor alpha 2B): biochemical pActivity 6.51
- HTR1D (5-hydroxytryptamine receptor 1D): cellular pActivity 5.8
- DRD3 (dopamine receptor D3): biochemical pActivity 6.25; cellular pActivity 5.6
- ADRA2C (adrenoceptor alpha 2C): biochemical pActivity 5.76
- OPRM1 (opioid receptor mu 1): biochemical pActivity 6.73
- BLM (BLM RecQ like helicase): biochemical pActivity 8.4
- LEF: biochemical pActivity 7.0
- CYP2D6 (cytochrome P450 family 2 subfamily D member 6 (gene/pseudogene)): biochemical pActivity 5.1
- ADRA2A (adrenoceptor alpha 2A): biochemical pActivity 5.93
- DRD2 (dopamine receptor D2): cellular pActivity 6.5
- HTR1B (5-hydroxytryptamine receptor 1B): biochemical pActivity 5.77; cellular pActivity 6.0
- HTR2B (5-hydroxytryptamine receptor 2B): cellular pActivity 6.65
- TMEM97 (transmembrane protein 97): biochemical pActivity 7.99
- HTR4 (5-hydroxytryptamine receptor 4): biochemical pActivity 5.9
- CYP1A2 (cytochrome P450 family 1 subfamily A member 2): biochemical pActivity 4.4
- OPRK1 (opioid receptor kappa 1): biochemical pActivity 6.35
